Organism: Homo sapiens
Source: Rat Genome Database disease ontology annotations
Evidence codes: IAGP association of genotype and phenotype

Genes annotated directly (1):
- MIR96 (microRNA 96): IAGP from ClinVar; IAGP from OMIM

Disease: autosomal dominant nonsyndromic deafness 50
An autosomal dominant nonsyndromic deafness that is characterized postlingual onset in the second decade of life with flat progressive hearing loss and has material basis in mutation in the MIRN96 gene on chromosome 7q32.
Identifier: DOID:0110576
Synonyms: autosomal dominant deafness 50; autosomal dominant nonsyndromic hearing loss 50; DFNA50; MIR96-related condition
Parent terms: is a autosomal dominant nonsyndromic deafness
